Organism: Arabidopsis thaliana
Source: singleCellBase
Tissue: Root

Markers, PMID 30913408 (2):
- PIN3 (Auxin efflux carrier family protein)
- PIN7 (Auxin efflux carrier family protein)

Cell type: Vasculature and columella, Root
Papers: Spatiotemporal Developmental Trajectories in the Arabidopsis Root Revealed Using High-Throughput Single-Cell RNA Sequencing
